# response to luteinizing hormone

Organism: Bos taurus
Source: Gene Ontology annotations
Aspect: biological process
Evidence codes: IEA electronic annotation

Any process that results in a change in state or activity of a cell or an organism (in terms of movement, secretion, enzyme production, gene expression, etc.) as a result of a luteinizing hormone stimulus.

Genes annotated directly (1):
- TGFBR3 (transforming growth factor beta receptor 3): involved in, IEA

Further genes annotated to more specific terms (3):
- EDN1 (endothelin 1)
- LHCGR (luteinizing hormone/choriogonadotropin receptor)
- EDNRA (endothelin receptor type A)

Identifier: GO:0034699
Synonyms: response to luteinizing hormone stimulus
Parent terms: is a response to gonadotropin; is a response to peptide hormone
Child terms with annotated genes: cellular response to luteinizing hormone stimulus (3)
